# Beaulieu-Boycott-Innes Syndrome

Organism: Homo sapiens
Source: Rat Genome Database disease ontology annotations
Evidence codes: IAGP association of genotype and phenotype

Genes annotated directly (1):
- THOC6 (THO complex subunit 6): IAGP from ClinVar; IAGP from OMIM; IAGP from ClinVar PMID:18414213; 3 more

Identifier: DOID:9006768
Synonyms: BBIS; microcephaly, mental retardation, and distinctive facies, with cardiac and genitourinary malformations; THOC6-RELATED CONDITION; THOC6-related developmental delay-microcephaly-facial dysmorphism syndrome
Parent terms: is a intellectual disability; is a microcephaly; is a congenital heart disease; is a syndrome; is a Facies; is a Urogenital Abnormalities; is a Developmental Disabilities
